Organism: Xenopus laevis
Source: Gene Ontology annotations
Aspect: biological process
Evidence codes: ISS sequence or structural similarity

Genes annotated directly (3):
- rhoa.2.S (ras homolog gene family, member A, gene 2 S homeolog): acts upstream of or within, ISS
- rhoa.L (ras homolog family member A L homeolog): acts upstream of or within, ISS
- rhoc.L (ras homolog family member C L homeolog): acts upstream of or within, ISS

GO term: skeletal muscle satellite cell migration
The orderly movement of a skeletal muscle satellite cell from one site to another. Migration of these cells is a key step in the process of growth and repair of skeletal muscle cells.
Identifier: GO:1902766
Parent terms: is a cell migration
